Gene list: PMC3175103__F4
Species: Homo sapiens
Database: Harmonizome dataset PFOCR Pathway Figure Associations 2024
Description: Dysregulated TRK Signalling is a Therapeutic Target in CYLD Defective Tumours (Pathway Figure Optical Character Recognition, )
Study: PMC3175103
Link: https://pfocr.wikipathways.org/figures/PMC3175103__F4.html
Set type: pathway
Association: protein-pathway associations extracted from figures in published literature
Measurement: association by literature curation

Genes (11):
AKT1, BCL2, CYLD, MAPK6, MAPK7, NTF3, NTRK1, NTRK2, NTRK3, TRAF6, UBE2L3
